# decreased femur yield load

Organism: Mus musculus
Source: Mouse Genome Informatics, Mammalian Phenotype annotations of single-gene genotypes

decrease in load (N) on the femur at which elastic deformation ends

Genes whose perturbation gives this phenotype (2):
- Ppib (peptidylprolyl isomerase B): Ppib<Gt(RST139)Byg>/Ppib<Gt(RST139)Byg> PMID:24968150
- Fgfr3 (fibroblast growth factor receptor 3): Fgfr3<tm3.1Llm>/Fgfr3<+> PMID:37345656

Identifier: MP:0013626
Parent terms: is a decreased bone strength
